Organism: Macaca mulatta
Source: Gene Ontology annotations
Aspect: biological process
Evidence codes: IEA electronic annotation; ISS sequence or structural similarity

Genes annotated directly (6):
- ADAMTS3 (ADAM metallopeptidase with thrombospondin type 1 motif 3): involved in, IEA
- IL6 (interleukin 6): involved in, IEA; ISS
- IL1B (interleukin 1 beta): involved in, IEA; ISS
- TNF (tumor necrosis factor): involved in, IEA; ISS
- HIF1A (hypoxia inducible factor 1 subunit alpha): involved in, IEA
- IL6R (interleukin 6 receptor): involved in, IEA

GO term: vascular endothelial growth factor production
The appearance of vascular endothelial growth factor production due to biosynthesis or secretion following a cellular stimulus, resulting in an increase in its intracellular or extracellular levels.
Identifier: GO:0010573
Synonyms: VEGF production
Parent terms: is a cytokine production
